SMARCC1
Homo sapiens, Harmonizome dataset Pathway Commons Protein-Protein Interactions

SWI/SNF related, matrix associated, actin dependent regulator of chromatin, subfamily c, member 1. The protein encoded by this gene is a member of the SWI/SNF family of proteins, whose members display helicase and ATPase activities and which are thought to regulate transcription of certain genes by altering the chromatin structure around those genes. The encoded protein is part of the large ATP-dependent chromatin remodeling complex SNF/SWI and contains a predicted leucine zipper motif typical of many transcription factors. [provided by RefSeq, Jul 2008] (NCBI Entrez Gene Database, 6599)

Link: http://www.ncbi.nlm.nih.gov/gene/6599
Set type: interacting protein
Association: protein-protein associations from low-throughput or high-throughput protein-protein interaction data
Measurement: association by data aggregation

Genes (1499):
DBR1, KIF2C, DNM2, HNRNPL, OXSR1, YY1, EIF4A3, MED12, CCT4, UCHL5, MSH3, MYO15B, DDX21, HDAC6, CDK12, MYO5C, TGM3, METTL13, UBA5, HSPA4, ACIN1, KEAP1, SRRM1, RBM27, ANAPC2,
POLR2H, NUP50, LSM1, ELP1, MBD3, AGO1, PWP1, SF3B4, XPOT, BCL2L2-PABPN1, PUS7, TRIP12, UBA52, XRCC5, SUB1, FTO, ADD1, RPS4Y2, GMPS, INTS12, ETV6, ACOT8, GABARAP, SRCAP, PSMA1,
POLE, EMG1, HSPA1B, PDXK, LRRC15, CPSF4, LDLRAP1, ARG1, YWHAQ, DPF3, CCT6A, RBM42, CHD1L, WDR5, SRPRB, CDK9, PBRM1, RPS17, NRG1, PPIA, CNOT3, DOCK5, ARL1, UNC45A, SNRPF,
CPSF6, PSMD3, GM2A, NUP153, NUSAP1, DHX8, TFPI, NR4A1, TIMM50, RPL36A, MLKL, DDX3X, SMARCA1, TPX2, RNF32-DT, RPL36, SF3A1, YBX3, MCM4, LAS1L, ANK2, SMARCD1, EIF3G, TRAP1, HDLBP,
WWP2, NPLOC4, RBM45, PELP1, C1QBP, IQGAP1, NUP37, RPTN, STAT3, ANXA7, HNRNPUL1, POGZ, NDC80, SRP14, CHAF1A, SMN2, ACTA2, CAND1, EIF3A, UBC, PCNA, U2AF1, IDH3B, SLC25A10, NOP2,
BRIX1, RAPGEF2, CSNK2B, EDC4, KIF23, UBE2Q1, SEC23A, PSMA7, ATP5F1C, HNRNPR, VHL, COPS6, KRT10, SRSF4, TPR, SMCHD1, SNRPA, MRPS2, HACD3, NUDT21, NARS1, GATAD2A, STRAP, RPL24, MECP2,
ATP5MF, RPS6, CWC15, PSME4, A1CF, TSLIG3A, RCC1, YTHDF2, SEPTIN9, EIF4E, MCM2, PDIA3, NFKB2, USP11, NF1, RBBP4, SP1, HIGD1A, NOA1, RPL26L1, RANBP6, EHD4, LARP4, NCBP1, TRIM45,
SMARCB1, HBS1L, MSH2, EIF3C, VARS2, DDX17, DHX30, POP1, POLR1A, YEATS4, SPTLC1, SNRPD2, DNAJC9, H3-3A, MARCKS, UBAP2L, SNRPC, API5, SRRT, CCNC, PSMC4, DDX55, CARM1, YTHDC2, MAGEE2,
NDUFS3, EIF2AK2, TNFAIP2, PLOD1, PRMT5, FASN, ASS1, TXN, NBR1, GTF2E2, RPS9, UPF2, PAXIP1, DYNC1LI1, AURKB, COBLL1, TMEM160, ING2, PARP4, NMT1, PURA, RPLP2, AGL, GEMIN5, OAT,
FMR1, URI1, DIAPH1, RIOK1, TIA1, RPS6KA4, ZBTB7C, CPSF2, AFG2A, MOV10, BRD2, LANCL1, NIPBL, MOGS, NSF, SUPT16H, RPL38, NME1, IQGAP2, HDAC3, CALR, PKP3, RPS27, TAF9, MRPS28,
RFC4, PLK1, KRT80, RNF17, WDR33, ANAPC1, DNAJA1, NUP93, ZNF326, TUBA3E, PRDX4, PRDX2, GUCY2F, CNOT1, PRCC, BRD4, ONECUT1, NELFB, SNRNP70, LYZ, PAICS, HNRNPDL, MAP1B, PSPC1, RPL19,
SNRNP27, FLG2, PSMA2, STAB1, KRT76, RBM3, PSMA4, HNRNPLL, TMOD3, SMAD3, MAP7, ALDH18A1, NUP107, DDX56, RPS19, CHD3, MED16, ARCN1, NUDC, RIF1, CCNE1, MORF4L1, TJP2, H1-10, POLR3E,
MCM3, ABCF3, PRP4K, MTPN, PDF, SEC23B, DDX1, RPS28, ALDH1B1, COPS5, UPF1, LDHA, SAP30, TMPO, KRT85, DLST, ALDH3A2, TUFM, DIS3, IGF2BP2, ZMYM3, LRRC59, SDHA, AMOTL1, SCAF8,
CHTOP, WDR18, CPSF3, SF3B2, LIN7A, HDAC2, CDC27, LSM7, NAP1L4, IRS4, HNRNPAB, DRG1, SOX15, ITPK1, EXOSC10, CSDE1, HSD17B4, DDX54, ATG16L1, HUWE1, AP3B1, EXOC4, PRPF4, GSDME, NOC4L,
DDX41, CTPS1, PNN, XRCC4, ENAH, ETFA, ESF1, IMP3, RANBP2, XRN2, CKB, CDC73, MRPS34, LRRC47, DDX20, BRCA1, HADHB, HSPB1, APBB1, TRIM21, GTF2I, MARS1, RING1, XRCC6, PECR,
EEFSEC, RBM26, PARP1, PHF10, PRPF8, CAPZB, H1-2, MYBBP1A, SIN3A, AIMP1, PSTPIP2, HNRNPC, PARVA, MYH9, ATP6V1G2, AASS, POLDIP3, IFI16, NDUFS2, IPO13, SRSF2, VRK1, PPIG, COPS3, PSMB5,
LMO7, CCDC124, TUBB, HEXIM2, NCAPH, TAF12, TBC1D2B, SNRPG, HSP90B1, POLR3C, NAA38, RPS3A, UBL4A, MYO9B, MGME1, HADHA, EED, RFC5, EPB41L2, RPL10A, IPO5, WBP2, HSDL2, ACLY, PRPH,
GAPDH, NELFA, VPS33B, COPB2, CRYBG1, WDR62, IPO9, LSM3, PPP3CB, RBM12, DMAP1, SRP9, GPI, NAP1L1, UMPS, EEF1A1, IDH3G, XRN1, IGF2BP1, HIC2, NUCLEOLIN, NFKB1, SRGAP3, PABPC1, DUT,
SMC3, BAZ1A, KIF4A, EIF3D, ARID2, MED21, HEXIM1, TAF10, EXOSC5, SNUPN, TRIM27, LRRC1, SREK1, PFKM, MRPS22, MYO9A, CANX, RPS15A, ARAP1, NR0B2, ZNF787, SHMT2, G3BP2, H3C2, CPSF7,
HSPA4L, RAD21, CAVIN1, RAE1, POP5, STRADB, RBBP5, VASP, WRNIP1, RPS10, SPEN, USP7, HPSE, PIK3R4, GNB3, PPP6C, CEBPB, GTPBP4, PUF60, AURKA, PCMT1, MTREX, ARC, HLTF, FARP1,
UBE2M, CLPB, COPG1, CSTF1, USP39, LRPPRC, CDKN2AIP, EIF2S1, USO1, DDX24, EIF2B4, DDX19B, PEG10, FBXW7, P4HB, THOC1, CSK, DNM1L, PHGDH, NUP210, EHMT1, BMI1, TWF1, TBL1XR1, CHD8,
GAR1, SGPL1, BABAM1, GTPBP10, DYNC1H1, CKAP5, WRN, CCNT1, ZNF121, PRRC2A, CDC37, SOX2, PPP1CA, FYTTD1, TRUB1, INTS1, RBM14, PBXIP1, GANAB, SMC2, TRMT112, DDX46, CLTCL1, RUNX1, AKT1,
DDX39B, MRPS23, EIF4A1, RPL23A, TTBK2, RPL4, RPLP0, EP400, PRKDC, CCT2, SERPINH1, RPS16, CKAP4, PABPC4, SERPINB3, EIF2S3, E2F1, COPG2, DOCK2, SYNCRIP, VIM, MATR3, ARHGEF1, BYSL, MRE11,
RAVER1, NSUN5, IK, CAPZA1, INTS3, RCBTB1, EIF4ENIF1, EEF2, PDCD6IP, ARF4, PRPF38B, ATG4B, EIF3H, RPL14, KANSL1, E2F4, PRKCI, ENO2, DKC1, RPL5, TMEM109, TSG101, MAX, BLM, IKBKE,
PICALM, INTS6, DDX5, CDK8, KYAT3, DOCK8, RFX1, HSPE1, MAP2K3, ERAL1, CSTF3, DCTN2, ORC2, KRT1, PTBP2, GPKOW, PHB2, PSMC1, TLN1, RALY, ATAD3A, GFAP, FANCA, PRDX6, RNF130,
STBD1, H2BC13, RAB11FIP5, MCPH1, MYC, ITCH, KRT9, PPM1D, SDAD1, DSG4, NUP88, RUVBL1, SUMO1, MRPS31, PSMA5, UBE3C, SNRPD3, GNA14, PABPN1, MIF, SSR4, SF3B3, ATRX, SYMPK, RPAP3,
SENP3, MRPS9, ATR, RPL35A, ZCCHC8, SFI1, KRT33B, APEX1, ATM, PRMT1, TSLIG2, SLC25A3, PSMA3, HNRNPK, RARS1, NONO, AZGP1, SPTAN1, AHNAK, KIF11, PUM2, SMAD2, NOM1, LIG3, BDH1,
TRIP13, SIRT7, PEG3, PGD, TRIM29, SRP54, TRA2A, RFC2, PACS1, YWHAE, PKM, HSP90AB1, RECQL, DDX39A, DECR1, PLRG1, FANCI, YBX1, SMARCA4, KRT35, COLGALT1, KPNA2, EML4, CDC20, CIRBP,
SS18, SEC16A, COL17A1, AUH, MTDH, FBXW8, ARF6, HMGB2, CCT7, NDUFA8, SCRIB, PCF11, THAP1, MCM5, EIF3K, RPS23, BCR, YWHAZ, LUC7L3, SEC61A1, OLA1, PRPF31, SEH1L, RPS3, CHD4,
TANC2, LRWD1, TBL2, FERMT1, EXOSC6, CHERP, RRP1, RPL13, RPS14, ABCF1, TJP1, TUBGCP3, HNRNPM, DNAJB6, EEF1A2, MED4, BUD23, PPFIA1, NCOR2, GTF3C4, DPF2, GEMIN6, DHX16, PLAA, EIF4B,
ZRANB2, PSMC6, HSPA9, GAS7, ATP1A1, EEF1G, HASPIN, ARRB1, RACGAP1, AP2A1, MTA2, RFX5, SLC25A11, LAD1, PPP1R10, LUC7L, RO60, GRB2, NUP133, IKBKB, LENG9, CHEK1, SNRPA1, NIPSNAP2, KIFBP,
HTATSF1, RRP12, CHTF18, BAZ1B, IPO7, POLR2B, DIMT1, RTRAF, TSLIG3B, AP1B1, GATA1, RBM7, ME2, RANGAP1, KIF21A, SRRM2, MAP4, SRSF3, LSM14A, ILF2, DYNC1LI2, VPS36, DAP3, DDX18, ECT2,
HDAC1, EXOSC3, DOK7, LONP1, EIF3E, ARID1A, SUGT1, PELO, DHX38, TTC27, DDX47, CUL1, CPNE3, HYOU1, SLIT2, ERCC3, ILK, DDX19A, DNAJA2, CTTN, STAT2, LRRC40, NR3C1, SNRPD1, KRT2,
YWHAB, TSN, MPP2, SMARCC2, TFG, ADD3, EIF3M, SLC1A3, MRPS7, TAF1, DOCK1, RPS20, NELFCD, AGO2, VPS33A, KDM1A, NXF1, H4C6, ZC3H4, CAB39, KRT75, CCT8, MORF4L2, RBM28, LGALS3BP,
SETX, UBR2, ARFGEF2, RPL28, AKAP8L, NOB1, UBN1, SNRPB2, RPL7A, MVP, POLD1, CWF19L1, LYAR, SRP19, RPL8, FBL, FUBP1, TRMT1L, EEF1B2, GTF2A1, LSM2, DEK, TSR2, MED1, HNRNPH2,
UBE2N, CAD, EHHADH, DNAJC13, MSH6, KNL1, KRT3, RPS11, MRPL11, C18orf32, KAT5, TAF15, LMNA, ERI1, BZW1, NOC3L, RPL17, TUBGCP2, KRT6C, NCAPG, ALB, NCAPD2, EIF3L, PML, TLN2,
PSMB3, TMC1, KRT77, NFATC2IP, CDK1, HSPH1, GEMIN4, SNRNP40, VSIG8, CREBBP, NCOR1, TP53, WAPL, TRIM25, HELLS, GTF2H4, RPL7, RNH1, NUP155, AR, CAPG, HSD17B10, DSG1, RCN2, ATG3,
ERCC6L, DHX15, TAF6, PTBP3, DPF1, BUB1B, SND1, FTSJ3, PES1, CTNNA1, HSP90AA2P, RNMT, FKBP5, CPSF1, RPS2, SMARCAD1, TUT4, PLOD3, EIF4G2, SEC31B, ADNP, HNRNPA2B1, MAP2K4, ACTA1, MAP2K7,
SHROOM3, GSPT1, S100A9, NEK9, AAMP, PTCD3, INTS13, TOP1, CDC16, CCNB1, PFKP, RPS7, MCM7, INTS8, KHSRP, RPL12, VCP, SMARCE1, MRPS27, PKP1, LUC7L2, TIAL1, SRSF10, CARD10, RBM39,
CHD7, DDX23, ANXA2, GOLGB1, PSMC3, SMC1A, RPS8, IQGAP3, H2BC21, RPS18, DIDO1, FAF1, KLF1, TAF5L, KPNB1, RBM10, SLC25A13, PSMB4, IPO4, GUF1, CCT3, IMPDH2, ABT1, MAP2K2, ACTL6A,
TUBB1, DDX6, MLLT1, HNRNPF, NSUN2, RPL10, DUS3L, RAD50, NUDT1, HMGB3, IRGQ, CPT1A, SHOC2, MCCC2, BUB1, SMU1, SPTBN1, FUS, CHCHD1, DDX3Y, MELK, PLEC, STK11, GTF3C5, SRSF1,
RPS6KB2, CTNND1, TGM1, SLC25A1, U2SURP, PCBP1, SKP1, WDR77, DHX36, MPHOSPH10, PAIP2, ARGLU1, SEC24C, RBM19, EPS8L2, RPS26, WBP4, PDIA6, FXR1, USP10, RAD18, TUBGCP4, EIF3I, PSMC2, RPS13,
BCLAF1, ROCK2, RPL21, ARFIP1, ATP5F1B, RPL3, ANLN, USP48, HSPA7, TNRC6B, HNRNPA0, ACTR2, TRMT6, EMD, AAK1, TOP2A, PSMC5, KIF27, YAE1, EIF3B, BTAF1, POLR1C, DEPDC7, SNX12, ATP5F1A,
SEPTIN7, EPRS1, TCERG1, SFPQ, BCL7C, AIMP2, DDX42, EIF4A2, STK24, TRRAP, SRPRA, H1-0, STAG2, RFC1, FASTKD2, GRWD1, MARCKSL1, DNAJA3, CDC42, CLTC, WWOX, ACTBL2, CCN1, U2AF2, SRP68,
BRD8, CCT5, ETF1, ATIC, MRPS14, SNW1, XPO5, SRC, HNRNPU, USP24, FEN1, POLR1G, RFC3, SMARCA2, FANCD2, CSTA, LARP1, LEFTY2, CLINT1, SSUH2, RBBP7, AKAP8, MICU1, GNAS, HS2ST1,
CAPRIN1, MED12L, TTK, POLR2C, PTBP1, SYNE1, E2F5, DDB1, HSPD1, RPAP2, RPS25, RPL11, SRSF7, EIF4G1, ZC3HC1, RBM4, EFTUD2, RPLP1, RPL13A, SLIRP, ANAPC7, PTGES2, SMARCA5, NAT10, FIP1L1,
TRMT61A, DIAPH3, RAF1, GTF3C1, HNRNPH1, TCP1, TARDBP, HSPA6, EXOC3, ELF2, HNF4A, BID, RPS12, USP47, KRT13, PSMD11, TFB2M, TUBB3, RPL27, MARK2, KRT24, KARS1, MRPS18B, CNOT12, MRPS12,
EXOSC4, ABCB7, PSMD2, HSPA1L, RPL10L, GCDH, SQSTM1, CUL3, NOP9, MRPS18C, UBE2S, STAG1, CNOT10, EXOC7, PARVB, MAPKAP1, CEP57, HSP90AA1, EXOC5, HNRNPD, RPS24, FAU, HNRNPUL2, POLR3A, PPP2R1A,
SERBP1, RPL15, CTSA, AFG2B, ANKFY1, RPL31, ARF5, RPL23, BZW2, THOC2, SRSF5, PSMD13, ASF1A, PSMD4, RBM17, PRDX1, HNRNPH3, MRPS35, ATG7, RPL18, RPP30, NUF2, RXRB, RNF2, STRADA,
ASPH, GPS2, KRT14, SQOR, MAD1L1, SUPT5H, MTA3, RBMXL2, SNAPC4, PAK4, PRKAG1, TRMT2A, ZNF638, SF3A3, PUS1, POLR3D, BRD7, GTF2B, HMGB1, NPM1, SUMO2, EPB41L3, HSPA8, CEPT1, PFN2,
PRDX3, FUBP3, SUPV3L1, PPP1CC, RBM34, STRBP, PCBP2, SHC1, GSTP1, ATP2A2, GTF3C2, PAK1, PCNT, HNRNPA1, CDC5L, IDH3A, DHRS2, GTF2E1, DDX52, GCN1, EWSR1, RUVBL2, VDR, NOP53, POLR2A,
RPL22, NR2C2, CELF1, ACAT1, PRPF3, ACTB, VPS51, MMS19, RBM15, APBB1IP, PSMD12, RPL35, DCTN1, AHSA1, TUBA4A, SNRPB, NOTCH1, HSPA12A, SCYL2, GTF2F1, GULP1, DAZAP1, RARS2, PKN2, GATAD2B,
SRSF6, PUM1, KRT6B, NIBAN2, NR2F6, KTI12, RPS4X, TMEM214, PFN1, KPNA1, TFAM, POLR2D, ARID1B, PSMD1, DSP, SRSF11, S100A10, HACL2, HNRNPA3, AQR, DPY30, PRPF19, SPATS2L, MDH2, CLP1,
P4HA1, TDRD5, H3C15, RPS29, CCAR1, SUCLG1, ZC3HAV1, WIZ, RPL6, EXOC1, SNX2, FAM120A, TRIM28, KCTD12, ERCC1, ZNF281, RPL34, ING1, IQCB1, EIF2S2, ARHGEF2, SNRNP200, RCOR1, IGF2BP3, PRRC2C,
QARS, PNPLA6, SCAF4, FHOD1, LSM14B, RNGTT, HSPA5, NDUFA5, GTF3C3, ACTR1A, RBM4B, ELAVL1, EIF2D, DHX9, HIP1R, SNRPE, SMC4, POLRMT, EIF4H, EIF5B, NBN, HIRA, SLC25A5, NOP56, XPO1,
RPL30, KRT5, POLR2E, PEBP1, TUBB4B, SF3A2, NME2, KRT31, PPT1, G3BP1, RPL26, EPAS1, NRF1, SARS1, SSB, PSMB1, CDC23, PIP4K2A, TUBA1C, PRPF6, MDN1, KRT78, TOX4, SRSF9, KRT6A,
PDLIM7, H2AC4, DARS1, CDK3, TSR1, MACF1, CLASP1, PHB1, XPO6, RPN1, THRAP3, LSM6, MAGED2, PRPF40A, PYGL, COPA, COPB1, ILF3, EXOC2, YLPM1, BCAS2, EHD1, ZC3H15, HKDC1, DTYMK,
DGAT2L7P, BUB3, STIP1, KRT16, SRP72, RTCB, KMT2D, CDSN, ORC3, SART1, EBNA1BP2, H1-5, NFIC, KPNA4, SF3B1, IRAK1, RPS5, RSL1D1, H1-4, NACC1, RBMX, DNAJC10, GARS1, PDCD6, NDUFS1,
IARS1, UNC80, EPPK1, USP9X, RPS4Y1, SSBP1, NIPSNAP1, SF3B5, ENO1, ANXA11, THOC6, KRT71, TRA2B, FN1, CDCA7, GABARAPL2, TOP2B, NR2F2, SLC25A12, JUP, HAUS7, H1-3, DPM1, TUBG1, PPP2R1B,
BCL11B, ACOT9, KRT82, NOLC1, EIF3F, SMARCD2, PTPN14, RPL27A, GPC6, CNP, CSE1L, ALYREF, DOK1, RPN2, C19orf53, LIMS1, TNPO1, GTPBP1, SMARCD3, NEDD4, TAOK1, MLH1, KHDRBS1, RELB
